# polypeptide N-acetylgalactosaminyltransferase activity

Organism: Sus scrofa
Source: Gene Ontology annotations
Aspect: molecular function
Evidence codes: IBA biological aspect of ancestor; IDA direct assay; IEA electronic annotation; ISS sequence or structural similarity

Catalysis of the reaction: UDP-N-acetyl-D-galactosamine + polypeptide = UDP + N-acetyl-D-galactosaminyl-polypeptide. This reaction is the modification of serine or threonine residues in polypeptide chains by the transfer of a N-acetylgalactose from UDP-N-acetylgalactose to the hydroxyl group of the amino acid; it is the first step in O-glycan biosynthesis.

Genes annotated directly (5):
- GALNT1 (polypeptide N-acetylgalactosaminyltransferase 1): enables, IDA PMID:8748160; IBA; IEA; ISS
- GALNT13 (polypeptide N-acetylgalactosaminyltransferase 13): enables, IEA
- GALNT18 (polypeptide N-acetylgalactosaminyltransferase 18): enables, IBA; IEA
- GALNT5 (polypeptide N-acetylgalactosaminyltransferase 5): enables, IBA; IEA
- GALNT8 (polypeptide N-acetylgalactosaminyltransferase 8): enables, IBA

Genes annotated directly: enables, IEA; IBA (14):
GALNT2, GALNT14, GALNT10, GALNT15, GALNT11, GALNT7, GALNT9, GALNT17, GALNTL6, GALNT6, GALNT4, GALNT12, GALNT3, GALNT16

Identifier: GO:0004653
Parent terms: is a acetylgalactosaminyltransferase activity; is a catalytic activity, acting on a protein
